Organism: Homo sapiens
Source: miEAA, miRWalk Pathways mature

microRNAs (192):
hsa-let-7a-5p, hsa-let-7b-5p, hsa-let-7c-5p, hsa-let-7e-5p, hsa-let-7g-5p, hsa-miR-1-3p, hsa-miR-100-5p, hsa-miR-101-3p, hsa-miR-103a-3p, hsa-mir-106a, hsa-miR-106a-5p, hsa-mir-106b, hsa-miR-106b-3p, hsa-miR-106b-5p, hsa-miR-107, hsa-miR-10a-5p, hsa-miR-10b-5p, hsa-miR-1180-3p, hsa-miR-122-5p, hsa-miR-1226-3p, hsa-miR-1226-5p, hsa-miR-1227-3p, hsa-miR-1229-3p, hsa-miR-124-3p, hsa-miR-125a-5p,
hsa-miR-125b-5p, hsa-miR-126-3p, hsa-miR-128-3p, hsa-miR-1295a, hsa-miR-1296-5p, hsa-miR-1301-3p, hsa-miR-1303, hsa-miR-1307-3p, hsa-miR-130b-3p, hsa-miR-132-3p, hsa-miR-133a-3p, hsa-miR-135a-5p, hsa-miR-137-3p, hsa-miR-138-5p, hsa-miR-141-3p, hsa-miR-142-3p, hsa-miR-143-3p, hsa-miR-144-3p, hsa-miR-145-5p, hsa-miR-146a-5p, hsa-miR-146b-5p, hsa-miR-148a-3p, hsa-miR-148b-3p, hsa-miR-149-3p, hsa-miR-149-5p,
hsa-miR-150-5p, hsa-miR-151a-3p, hsa-miR-155-5p, hsa-miR-15a-5p, hsa-miR-15b-5p, hsa-miR-16-5p, hsa-miR-17-5p, hsa-miR-181a-5p, hsa-miR-181b-5p, hsa-miR-181c-5p, hsa-miR-181d-5p, hsa-miR-182-5p, hsa-miR-184, hsa-miR-185-5p, hsa-miR-186-5p, hsa-miR-18a-3p, hsa-miR-18a-5p, hsa-miR-191-5p, hsa-miR-1914-3p, hsa-miR-192-5p, hsa-miR-193b-3p, hsa-miR-194-5p, hsa-miR-195-5p, hsa-miR-196a-5p, hsa-miR-196b-5p,
hsa-miR-197-3p, hsa-miR-199a-3p, hsa-miR-199a-5p, hsa-miR-19a-3p, hsa-miR-19b-3p, hsa-miR-200a-3p, hsa-miR-200b-3p, hsa-miR-200c-3p, hsa-miR-203a-3p, hsa-miR-204-5p, hsa-miR-205-5p, hsa-miR-20a-5p, hsa-miR-20b-5p, hsa-miR-21-5p, hsa-miR-214-3p, hsa-miR-215-5p, hsa-miR-216a-5p, hsa-miR-217-5p, hsa-miR-218-5p, hsa-miR-219a-5p, hsa-miR-22-3p, hsa-miR-221-3p, hsa-miR-222-3p, hsa-miR-224-5p, hsa-miR-23a-3p,
hsa-miR-23b-3p, hsa-miR-24-3p, hsa-miR-25-3p, hsa-miR-26a-5p, hsa-miR-26b-5p, hsa-miR-27b-3p, hsa-miR-28-5p, hsa-miR-29a-3p, hsa-miR-29b-3p, hsa-miR-29c-3p, hsa-miR-302a-3p, hsa-miR-302b-3p, hsa-miR-302c-3p, hsa-miR-302d-3p, hsa-miR-30a-5p, hsa-miR-30b-5p, hsa-miR-30c-2-3p, hsa-miR-30c-5p, hsa-miR-30e-3p, hsa-mir-31, hsa-miR-31-3p, hsa-miR-31-5p, hsa-miR-3176, hsa-miR-32-5p, hsa-miR-320a-3p,
hsa-miR-320b, hsa-miR-320c, hsa-miR-324-3p, hsa-miR-324-5p, hsa-miR-326, hsa-miR-330-3p, hsa-miR-330-5p, hsa-miR-331-3p, hsa-miR-335-5p, hsa-miR-337-3p, hsa-miR-340-5p, hsa-miR-342-3p, hsa-miR-34a-5p, hsa-miR-361-3p, hsa-miR-361-5p, hsa-miR-365a-3p, hsa-miR-372-3p, hsa-miR-375-3p, hsa-miR-377-3p, hsa-miR-378a-3p, hsa-miR-3928-3p, hsa-miR-409-3p, hsa-miR-421, hsa-miR-423-3p, hsa-miR-423-5p,
hsa-miR-424-5p, hsa-miR-429, hsa-miR-433-3p, hsa-miR-449c-5p, hsa-miR-451a, hsa-miR-455-3p, hsa-miR-483-5p, hsa-miR-484, hsa-miR-494-3p, hsa-miR-500a-3p, hsa-miR-505-3p, hsa-miR-519a-3p, hsa-miR-519c-3p, hsa-miR-519d-3p, hsa-miR-520b-3p, hsa-miR-584-5p, hsa-miR-608, hsa-miR-615-3p, hsa-miR-622, hsa-miR-644a, hsa-miR-652-3p, hsa-miR-663a, hsa-miR-671-5p, hsa-miR-7-5p, hsa-miR-708-5p,
hsa-miR-744-3p, hsa-miR-744-5p, hsa-miR-766-3p, hsa-miR-769-3p, hsa-miR-769-5p, hsa-miR-877-3p, hsa-miR-877-5p, hsa-miR-9-5p, hsa-miR-92a-3p, hsa-miR-92b-3p, hsa-miR-93-3p, hsa-miR-93-5p, hsa-miR-935, hsa-miR-96-5p, hsa-miR-98-5p, hsa-miR-99b-3p, hsa-miR-99b-5p

microRNA set: P00031 Inflammation mediated by chemokine and cytokine signaling pathway
